Gene list: NCIH1437
Species: Homo sapiens
Database: Harmonizome dataset CCLE Cell Line Gene Mutation Profiles
Set type: cell line
Association: gene-cell line associations by mutation of gene in cell line
Measurement: gene mutation by hybrid capture sequencing

Genes (92):
CHD1 CDC5L DCLK1 MAP3K14 NIPBL MECOM ZNF608 TGFBR1 ILK ADAM17 NSD3 NFKB1 RHOH CLTCL1 UBE2O STK16 ITGA10 NCAM1 KLK7 MTMR11 HIF1A LAMA1 RPS6KA5 NFIA STAT5A
EPHA6 DAB1 EP300 FANCL MAX NCOA3 EXT1 ARFGEF1 BCR EIF2AK2 GRK5 PRKCA MCF2 FASTK TGFB2 PGR PIK3C2G TP53 ACVR2B PPP1R3A MAML3 ADAM28 PRKDC NR1H2 UBR5
LRP1B MAF HDAC1 NLRP1 MAP2K1 TCL6 VEGFC RECQL4 KAT6B FLI1 MYO3A TP63 MAPKAPK3 NEK3 ALPK2 ATP13A5 DACH1 TTN NEK1 DYRK1A TCF12 TRPS1 FANCG ETV1 NBN
RAG1 LRGUK STK31 MLLT6 CXCL12 HSP90B1 GRIA3 UNC79 KMT2C PLCG1 AKAP9 IRAK2 DOCK3 MOS AKAP12 ABCC4 MAP3K1
